Organism: Canis lupus familiaris
Source: Gene Ontology annotations
Aspect: biological process
Evidence codes: IBA biological aspect of ancestor; IEA electronic annotation

Genes annotated directly (4):
- SLC3A2 (solute carrier family 3 member 2): involved in, IBA; IEA
- SLC1A4 (solute carrier family 1 member 4): involved in, IEA
- SLC38A4 (solute carrier family 38 member 4): involved in, IEA
- SLC7A8 (solute carrier family 7 member 8): involved in, IEA

GO term: L-alanine import across plasma membrane
The directed import of L-alanine from the extracellular region across the plasma membrane and into the cytosol.
Identifier: GO:1904273
Parent terms: is a amino acid import across plasma membrane; is a L-alanine transmembrane transport
